# MED12

Organism: Homo sapiens
Source: miEAA, NPInter precursor

microRNAs (2):
hsa-mir-320a, hsa-mir-99a
